Structure: rhombomere
Species: Mus musculus
Database: Alliance of Genome Resources curated wild-type expression
Identifier: EMAPA:32820
Parent terms: is a neuromere; part of future hindbrain; part of hindbrain
Child terms with annotated genes: rhombomere 1 (65); rhombomere 2 (79); rhombomere 3 (79); rhombomere 4 (110); rhombomere 5 (87); rhombomere 6 (50); rhombomere 7 (43); rhombomere 8 (21); rhombomere floor plate (12); rhombomere lateral wall (26); rhombomere roof plate (10); rhombomere neural fold (8)
Aspect: anatomical structure

Genes expressed here (74):
- Baiap2 (brain-specific angiogenesis inhibitor 1-associated protein 2): (TS13, immunohistochemistry) PMID:28067313
- Bmi1 (Bmi1 proto-oncogene, polycomb ring finger): (TS13, RNA in situ) PMID:25922517
- Ccnd1 (cyclin D1): (TS12, RNA in situ) PMID:9603423; (TS13, RNA in situ) PMID:9603423
- Ccnd2 (cyclin D2): (TS13, RNA in situ) PMID:9603423; (TS12, RNA in situ) PMID:9603423
- Cdx1 (caudal type homeobox 1): (TS13, immunohistochemistry) PMID:21098558; (TS12, immunohistochemistry) PMID:21098558
- Crabp1 (cellular retinoic acid binding protein I): (TS13, immunohistochemistry) PMID:1351399; (TS12, RNA in situ) PMID:8075432; 1 more
- Crabp2 (cellular retinoic acid binding protein II): (TS14, RNA in situ) PMID:1333403; (TS12, RNA in situ) PMID:8075432
- Ctnnal1 (catenin alpha like 1): (TS13, knock-in reporter) PMID:32258033
- Cyp1b1 (cytochrome P450, family 1, subfamily b, polypeptide 1): (TS12, RNA in situ) PMID:19208226
- Cyp26a1 (cytochrome P450, family 26, subfamily a, polypeptide 1): (TS12, RNA in situ) PMID:9250660
- Dlg1 (discs large MAGUK scaffold protein 1): (TS13, knock-in reporter) PMID:11238884
- Dll1 (delta like canonical Notch ligand 1): (TS17, RNA in situ) PMID:11118901
- Dll3 (delta like canonical Notch ligand 3): (TS17, RNA in situ) PMID:11118901
- Dmbx1 (diencephalon/mesencephalon homeobox 1): (TS18, RNA in situ) PMID:12111214
- Ebf1 (early B cell factor 1): (TS17, RNA in situ) PMID:9389446
- Efnb1 (ephrin B1): (TS14, RNA in situ) PMID:8903354; (TS12, RNA in situ) PMID:8903354
- Efnb3 (ephrin B3): (TS13, RNA in situ) PMID:8808709; (TS13, RNA in situ) PMID:9484836
- Egr2 (early growth response 2): (TS12, knock-in reporter) PMID:9256343; (TS12, RNA in situ) PMID:9126293; 3 more
- En1 (engrailed 1): (TS13, immunohistochemistry) PMID:1680044
- En2 (engrailed 2): (TS13, immunohistochemistry) PMID:1680044
- Epha2 (Eph receptor A2): (TS12, RNA in situ) PMID:8967950; (TS12, RNA in situ) PMID:7918100
- Epha4 (Eph receptor A4): (TS12, RNA in situ) PMID:9256343
- Epha7 (Eph receptor A7): (TS12, RNA in situ) PMID:8541219; (TS15, RNA in situ) PMID:8806819; 2 more
- Ephb2 (Eph receptor B2): (TS12, immunohistochemistry) PMID:8134103
- Ephb3 (Eph receptor B3): (TS12, RNA in situ) PMID:7947319
- Evx1 (even-skipped homeobox 1): (TS17, RNA in situ) PMID:7669696; (TS18, RNA in situ) PMID:7669696
- Fgf10 (fibroblast growth factor 10): (TS13, RNA in situ) PMID:14623822
- Fgf3 (fibroblast growth factor 3): (TS12, RNA in situ) PMID:14623822
- Fst (follistatin): (TS12, RNA in situ) PMID:9256343
- Fzd9 (frizzled class receptor 9): (TS14, RNA in situ) PMID:10559494
- Gjb3 (gap junction protein, beta 3): (TS12, RNA in situ) PMID:27747433
- Gpc4 (glypican 4): (TS16, RNA in situ) PMID:15830372
- Hnf1b (HNF1 homeobox B): (TS12, RNA in situ) PMID:17241623
- Hoxa2 (homeobox A2): (TS15, RNA in situ) PMID:7903601
- Hoxa4 (homeobox A4): (TS17, RNA in situ) PMID:9272954
- Hoxb1 (homeobox B1): (TS17, RNA in situ) PMID:9367423; (TS12, RNA in situ) PMID:14745958; 1 more
- Hoxb2 (homeobox B2): (TS14, RNA in situ) PMID:8895582
- Hoxb3 (homeobox B3): (TS12, RNA in situ) PMID:11044623; (TS17, RNA in situ) PMID:20515659; 1 more
- Hoxb4 (homeobox B4): (TS15, RNA in situ) PMID:10373014
- Hoxd4 (homeobox D4): (TS15, RNA in situ) PMID:12242306; (TS15, RNA in situ) PMID:10373014; 1 more
- Isl1 (ISL1 transcription factor, LIM/homeodomain): (TS17, RNA in situ) PMID:14522873
- Jag1 (jagged 1): (TS12, RNA in situ) PMID:9108364; (TS17, RNA in situ) PMID:11118901
- Kcna1 (potassium voltage-gated channel, shaker-related subfamily, member 1): (TS15, immunohistochemistry) PMID:9671659
- Lmo1 (LIM domain only 1): (TS17, RNA in situ) PMID:17676642
- Mafb (MAF bZIP transcription factor B): (TS13, immunohistochemistry) PMID:21098558; (TS13, RNA in situ) PMID:21098558; 5 more
- Meis2 (Meis homeobox 2): (TS12, RNA in situ) PMID:9337137
- Msx3 (msh homeobox 3): (TS12, RNA in situ) PMID:8861099
- Mycl (Mycl proto-oncogene, bHLH transcription factor): (TS15, RNA in situ) PMID:10945970
- Nhlh1 (nescient helix loop helix 1): (TS17, RNA in situ) PMID:14516669
- Nkx1-2 (NK1 homeobox 2): (TS18, RNA in situ) PMID:7669696; (TS17, RNA in situ) PMID:7669696
- Notch1 (notch 1): (TS17, RNA in situ) PMID:11118901
- Notch2 (notch 2): (TS17, RNA in situ) PMID:11118901
- Notch3 (notch 3): (TS17, RNA in situ) PMID:11118901
- Notch4 (notch 4): (TS17, RNA in situ) PMID:11118901
- Nr2c2 (nuclear receptor subfamily 2, group C, member 2): (TS18, RNA in situ) PMID:9694834
- Olig1 (oligodendrocyte transcription factor 1): (TS14, RNA in situ) PMID:10719888; (TS17, RNA in situ) PMID:10719888
- Olig2 (oligodendrocyte transcription factor 2): (TS17, RNA in situ) PMID:10719888
- Otx2 (orthodenticle homeobox 2): (TS17, immunohistochemistry) PMID:8887325
- Pax6 (paired box 6): (TS13, RNA in situ) PMID:14732405
- Ptch1 (patched 1): (TS15, RNA in situ) PMID:8595881; (TS14, RNA in situ) PMID:8595881
- Ring1 (ring finger protein 1): (TS15, RNA in situ) PMID:9312051; (TS17, RNA in situ) PMID:9312051
- Sfrp1 (secreted frizzled-related protein 1): (TS13, RNA in situ) PMID:9671940
- Shh (sonic hedgehog signaling molecule): (TS14, RNA in situ) PMID:8595881
- Smad2 (SMAD family member 2): (TS13, immunohistochemistry) PMID:12799085
- Sod1 (superoxide dismutase 1, soluble): (TS13, RNA in situ) PMID:17786570
- Sox1 (SRY (sex determining region Y)-box 1): (TS12, RNA in situ) PMID:10446282
- Sox10 (SRY (sex determining region Y)-box 10): (TS14, RNA in situ) PMID:12086465
- Sox2 (SRY (sex determining region Y)-box 2): (TS12, RNA in situ) PMID:10446282
- Sox3 (SRY (sex determining region Y)-box 3): (TS12, RNA in situ) PMID:10446282
- Tcof1 (treacle ribosome biogenesis factor 1): (TS12, RNA in situ) PMID:9158147; (TS13, RNA in situ) PMID:9158147
- Wnt1 (WNT family member 1): (TS13, RNA in situ) PMID:16651541
- Wnt8a (WNT family member 8A): (TS12, RNA in situ) PMID:19539783; (TS12, RNA in situ) PMID:8887323
- Zbtb16 (zinc finger and BTB domain containing 16): (TS16, immunohistochemistry) PMID:7892256; (TS16, RNA in situ) PMID:7892256; 3 more
- Zeb1 (zinc finger E-box binding homeobox 1): (TS13, knock-in reporter) PMID:16598713

Further genes annotated to more specific terms (140):
- Gja1 (gap junction protein, alpha 1)
- Gli1 (GLI-Kruppel family member GLI1)
- Panx1 (pannexin 1)
- Nedd9 (neural precursor cell expressed, developmentally down-regulated gene 9)
- Gbx2 (gastrulation brain homeobox 2)
- Tub (TUB bipartite transcription factor)
- Pcp4l1 (Purkinje cell protein 4-like 1)
- Irx1 (Iroquois homeobox 1)
- Lhx1 (LIM homeobox protein 1)
- Tfap2a (transcription factor AP-2, alpha)
- Olfml3 (olfactomedin-like 3)
- Scube2 (signal peptide, CUB domain, EGF-like 2)
- Cdh6 (cadherin 6)
- Efnb2 (ephrin B2)
- Aldoc (aldolase C, fructose-bisphosphate)
- Snai1 (snail family zinc finger 1)
- Sp5 (trans-acting transcription factor 5)
- Pdgfra (platelet derived growth factor receptor, alpha polypeptide)
- Nkx2-2 (NK2 homeobox 2)
- Fhod3 (formin homology 2 domain containing 3)
- Nkx6-1 (NK6 homeobox 1)
- Nr2f6 (nuclear receptor subfamily 2, group F, member 6)
- Rbp1 (retinol binding protein 1, cellular)
- Nefm (neurofilament, medium polypeptide)
- Dbh (dopamine beta hydroxylase)
- Cited2 (Cbp/p300-interacting transactivator, with Glu/Asp-rich carboxy-terminal domain, 2)
- Smarca4 (SWI/SNF related, matrix associated, actin dependent regulator of chromatin, subfamily a, member 4)
- Enpp2 (ectonucleotide pyrophosphatase/phosphodiesterase 2)
- Tbx10 (T-box 10)
- Dscam (DS cell adhesion molecule)
- Cntn2 (contactin 2)
- Mab21l1 (mab-21-like 1)
- Cdkn1a (cyclin dependent kinase inhibitor 1A)
- Hoxb3os (homeobox B3 and homeobox B2, opposite strand)
- Nrg1 (neuregulin 1)
- Ebf2 (early B cell factor 2)
- Nkx6-3 (NK6 homeobox 3)
- Cyp26c1 (cytochrome P450, family 26, subfamily c, polypeptide 1)
- Spry1 (sprouty RTK signaling antagonist 1)
- Rarb (retinoic acid receptor, beta)
- Tmem35a (transmembrane protein 35A)
- Hoxd3 (homeobox D3)
- Sfrp2 (secreted frizzled-related protein 2)
- Tjp1 (tight junction protein 1)
- Ebf3 (early B cell factor 3)
- Pax2 (paired box 2)
- Celsr3 (cadherin, EGF LAG seven-pass G-type receptor 3)
- Fgf15 (fibroblast growth factor 15)
- Daam2 (dishevelled associated activator of morphogenesis 2)
- Lfng (LFNG O-fucosylpeptide 3-beta-N-acetylglucosaminyltransferase)
- Col5a1 (collagen, type V, alpha 1)
- Ascl1 (achaete-scute family bHLH transcription factor 1)
- Irx2 (Iroquois homeobox 2)
- Prtg (protogenin)
- Erbb4 (erb-b2 receptor tyrosine kinase 4)
- Msx2 (msh homeobox 2)
- Msx1 (msh homeobox 1)
- Pbx1 (pre B cell leukemia homeobox 1)
- Dbx1 (developing brain homeobox 1)
- Kirrel2 (kirre like nephrin family adhesion molecule 2)
- Cyp26b1 (cytochrome P450, family 26, subfamily b, polypeptide 1)
- Pax5 (paired box 5)
- Reln (reelin)
- Gata3 (GATA binding protein 3)
- Chd7 (chromodomain helicase DNA binding protein 7)
- Tfap2b (transcription factor AP-2 beta)
- Celsr1 (cadherin, EGF LAG seven-pass G-type receptor 1)
- Lhx3 (LIM homeobox protein 3)
- Boc (BOC cell adhesion associated, oncogene regulated)
- Pknox1 (Pbx/knotted 1 homeobox)
- Slc12a5 (solute carrier family 12, member 5)
- Dach1 (dachshund family transcription factor 1)
- Robo1 (roundabout guidance receptor 1)
- Neurod4 (neurogenic differentiation 4)
- Bhlhe40 (basic helix-loop-helix family, member e40)
- Irx3 (Iroquois related homeobox 3)
- Gbx1 (gastrulation brain homeobox 1)
- Tlx3 (T cell leukemia, homeobox 3)
- Zfp503 (zinc finger protein 503)
- Fgf17 (fibroblast growth factor 17)
- Rnf220 (ring finger protein 220)
- Phox2a (paired-like homeobox 2a)
- Kctd11 (potassium channel tetramerisation domain containing 11)
- Olfm1 (olfactomedin 1)
- Gsx1 (GS homeobox 1)
- Nnat (neuronatin)
- Zfp703 (zinc finger protein 703)
- Tbx20 (T-box 20)
- Ednrb (endothelin receptor type B)
- Isl2 (insulin related protein 2 (islet 2))
- Mnx1 (motor neuron and pancreas homeobox 1)
- Atoh1 (atonal bHLH transcription factor 1)
- Foxd3 (forkhead box D3)
- Nab1 (Ngfi-A binding protein 1)
- Zic3 (zinc finger protein of the cerebellum 3)
- Cdh4 (cadherin 4)
- Lmx1b (LIM homeobox transcription factor 1 beta)
- Gata2 (GATA binding protein 2)
- Lrrc4b (leucine rich repeat containing 4B)
- Pou3f2 (POU domain, class 3, transcription factor 2)
- Wnt5a (WNT family member 5A)
- Tubb3 (tubulin, beta 3 class III)
- Jun (Jun proto-oncogene, AP-1 transcription factor subunit)
- Myh10 (myosin, heavy polypeptide 10, non-muscle)
- Ctnna1 (catenin alpha 1)
- Mrtfb (myocardin related transcription factor B)
- Epha3 (Eph receptor A3)
- Hes3 (hes family bHLH transcription factor 3)
- Glra1 (glycine receptor, alpha 1 subunit)
- Casz1 (castor zinc finger 1)
- Fgf8 (fibroblast growth factor 8)
- Mecom (MDS1 and EVI1 complex locus)
- Foxa2 (forkhead box A2)
- Ncam1 (neural cell adhesion molecule 1)
- Sema3f (sema domain, immunoglobulin domain (Ig), short basic domain, secreted, (semaphorin) 3F)
- Bhlhe22 (basic helix-loop-helix family, member e22)
- Bmpr1b (bone morphogenetic protein receptor, type 1B)
- Tns1 (tensin 1)
- Fjx1 (four jointed box 1)
- Lrrn1 (leucine rich repeat protein 1, neuronal)
- Fam117a (family with sequence similarity 117, member A)
- Pou3f1 (POU domain, class 3, transcription factor 1)
- Hoxa3 (homeobox A3)
- Tcf7l2 (transcription factor 7 like 2, T cell specific, HMG box)
- Dab2 (disabled 2, mitogen-responsive phosphoprotein)
- Pax3 (paired box 3)
- Pbx2 (pre B cell leukemia homeobox 2)
- Ppp1cb (protein phosphatase 1 catalytic subunit beta)
- Fgf18 (fibroblast growth factor 18)
- Mfng (MFNG O-fucosylpeptide 3-beta-N-acetylglucosaminyltransferase)
- Nab2 (Ngfi-A binding protein 2)
- Rgs4 (regulator of G-protein signaling 4)
- Fbln1 (fibulin 1)
- Celsr2 (cadherin, EGF LAG seven-pass G-type receptor 2)
- Cxcl5 (C-X-C motif chemokine ligand 5)
- Igdcc3 (immunoglobulin superfamily, DCC subclass, member 3)
- Phox2b (paired-like homeobox 2b)
- Eya3 (EYA transcriptional coactivator and phosphatase 3)
- Mtrr (5-methyltetrahydrofolate-homocysteine methyltransferase reductase)
- Rara (retinoic acid receptor, alpha)
